Transcription preinitiation complex
Homo sapiens, Harmonizome dataset COMPARTMENTS Curated Protein Localization Evidence Scores 2025

Link: http://amigo.geneontology.org/amigo/term/GO:0097550
Set type: cellular component
Association: protein-cellular component associations by integrating evidence from manual literature curation
Measurement: association by literature curation

Genes (12):
GTF2H3, RECQL5, POLR2M, RPRD2, RPRD1B, RPRD1A, RPAP2, GTF2A1, BRF2, BRF1, ERCC3, GTF2B
